Organism: Homo sapiens
Source: Harmonizome dataset GeneRIF Biological Term Annotations
Set type: biological term
Association: gene-biological term associations from literature-supported statements describing functions of genes
Measurement: association by literature curation

Genes (13):
AURKC, DPPA3, PARN, BIRC5, LHX8, SMARCA2, SOHLH1, ESR2, BOLL, ZP1, ZP3, ZP2, DAZL

Set: oogenesis
The complete process of formation and maturation of an ovum or female gamete from a primordial female germ cell. Examples of this process are found in Mus musculus and Drosophila melanogaster. (Gene Ontology, GO_0048477)
